hydroxypyruvate reductase (NADH) activity
Saccharomyces cerevisiae S288C, Gene Ontology annotations

Catalysis of the reaction: (R)-glycerate + NAD+ = 3-hydroxypyruvate + NADH + H+.

Identifier: GO:0008465
Synonyms: glycerate dehydrogenase (NAD+) activity
Parent terms: is a hydroxypyruvate reductase [NAD(P)H] activity
Aspect: molecular function
Evidence codes: EXP inferred from experiment; IEA electronic annotation

Genes annotated directly (1):
- GOR1 (glyoxylate reductase): enables, EXP PMID:17173333; IEA
